# correlated

Organism: Homo sapiens
Source: Harmonizome dataset GeneRIF Biological Term Annotations
Set type: biological term
Association: gene-biological term associations from literature-supported statements describing functions of genes
Measurement: association by literature curation

Genes (1942):
ACO1, PAK1, PTGS2, BMAL1, NELFB, USP5, GSTP1, GRN, STAT3, ERRFI1, HTR2A, TNC, PNPLA2, SERPINE1, TCN1, CARM1, HSP90AA2P, SERPINB5, DNMT1, LZTS1, POP1, CGB3, NEB, PDCD4, CHRNA5,
TNF, TOP2A, NEWENTRY, CPB2, CRELD1, BMPR2, CD276, TNFRSF11B, ESR2, SLI1, HBG2, RUNX3, FERMT2, IL23R, MIR32, NIPA2, MACC1, RRM2, ADIPOR2, LEP, BRCA1, BTLA, MICB, TWIST2, EIF3A,
MIR92A2, HAMP, PBK, DNMT3B, MLXIPL, AMBRA1, AZF1, SPP1, HTRA1, KDM4B, GABRA1, LINC00312, FGFR3, TNFRSF12A, CAD, GJA1, UGT1A1, PPM1F, PLA2G2A, MIR376C, IGF2, CCNE1, ODC1, AGTR1, MIR325,
LGMN, MUC4, ADAM12, NME1, RHOBTB2, APOH, SERPINA1, CLCA1, IL12RB1, PSMD9, AK7, APOBEC3G, CFL1, GCLC, GLI1, RARA, PC, NRP1, SCN3A, SLC29A1, PECAM1, CTLA4, NAT2, TNNT1, TIMD4,
IL17A, TAPBP, CASP14, NOS3, CD248, FHL2, UBE2V2, INPPL1, ABCC2, MT-CO2, APOB, CR1, ACE, PTBP1, RRM1, FADS1, KLRK1, P2RX2, SERPINF1, CXCR5, GNB1L, SOX2, CAVIN3, PARP1, CHRNB4,
NCOA1, COMP, NR1I2, APOBEC3F, ID2, FBN1, TRIM8, FNDC5, BRCA2, CUL1, ABCB1, EMP1, NPPC, RORA, INHBB, PGK1, HSF1, MMP15, EFNB2, FURIN, CAPN10, HLA-DPB1, PSME3, GPT2, ATP5PF,
LAMA3, RBM39, NOS1, STIM1, SCN2A, TAFAZZIN, EPHA3, AFP, MIR155, CALR, ETV4, TMEM158, KRT15, ADH1B, MIR107, FTL, HPGD, GNLY, TP63, KRT20, PPARG, PLXND1, THAP11, RND1, PTCH1,
FRK, DEFB103B, PRDX3, IL6ST, ITGA3, NTRK1, PAEP, MIR126, CD4, KDM5C, GCG, IL27, FXN, CHGA, TRPC3, SERPINB3, C9, TKTL1, MAOA, POMC, ECT2, PKIB, STYK1, MIR203A, ORAI1,
IL19, GNRHR, TFPI2, TRPC6, KMT2A, PDPN, PSMB8, BNIP3, AGT, SAT1, UMPS, ANGPT2, BCS1L, RIOX2, HOXD3, PABPC1, CRY1, SLC22A1, ABI1, C5, MIR93, BRINP3, ADRB2, TNFAIP6, CCR10,
ST3GAL5, SIRT1, DNPEP, GZMB, SFN, PRTN3, NOTCH1, CTSC, SMARCB1, PRDX1, MIR29C, EPO, SKP2, NAA10, FTO, DAZL, MTTP, PSENEN, MDM2, CXCL8, SOX10, ZFP28, AQP4, SLC1A3, LAMB1,
SNAI1, CDK2, HSPA9, DPP4, GPS2, PSIP1, NAT1, LCN2, ST3GAL3, MIR499A, FAIM2, PEX5, GCNT1, FANCG, LEF1, PPP2CA, SLC16A1, CTNNAL1, NKX3-1, FLT4, VCAM1, RPSA, CD70, MICA, MAP2K3,
GRB10, MYO5B, PHF1, ZNF217, SDHAF2, MTHFR, IL5RA, MEOX2, CD74, ADAMTS1, NOX4, ABCC1, TRAF1, KNG1, SEMA4C, ABCC10, ARHGAP5, MIR518B, AQP3, CD40LG, BAG1, CEBPA, SMAD7, VSIG1, ADORA3,
STAT5B, ADAM17, PIK3CG, XDH, TNNI3, MKI67, DMRT1, CHRNA3, STAT6, ACRBP, DICER1, RUNX1, PIGR, FRZB, PRPF31, MIR302A, MIR146A, PTK2, EGFL7, F3, IL21, COL2A1, PCBP1, API5, IL22,
MECP2, SRCIN1, TNFRSF1B, TGFBI, GSPT1, NIPA1, IL17RB, TGFB1, PTK7, NR1H4, CTNNA1, MAP2K4, CD177, NOS2, MIR149, NQO1, SERPINA6, NBN, RETREG1, MIR190A, SEMA3A, DUSP22, AGO2, ZFHX3, MSN,
DDX3X, SPARC, ERCC3, FCN3, CD7, HOTAIR, COL1A2, HEY1, RHOB, RYR1, NAMPT, MIR23B, FBLN5, ESM1, MIB1, BEST1, MYH16, NUP153, FOXO1, MIR140, ARID5B, CLEC4M, MIR361, NR4A2, MIR450B,
CASP9, NES, RAN, KLF8, PIEZO1, FCMR, NTN4, RELA, SPDYA, CIDEC, HRH1, MERTK, PRKDC, SHOX2, DKK1, GRIA1, ELOVL6, NPPA, BSG, ANKH, E2F3, CP, GSTT1, FN1, IL3RA,
FAP, BDP1, CHD1L, PTPN3, INS, IL1RN, KMO, MIR504, CXCL16, IER3, TAGLN, RECK, DAB2IP, SENP3, MDK, RAD50, CCND2, GPBAR1, HLA-A, ERAP2, CA9, ST3GAL6, BGLAP, RHOC, KLK3,
CNR1, CDH4, FOLH1, TYRP1, SAMD9, SPTBN1, MFN2, HNRNPA2B1, CTNNBIP1, NEDD9, PTPRM, CST3, LAMC2, MGAT3, WNT1, FAM3A, PES1, MIR133B, KMT5A, SH3GLB1, GFAP, GIPR, CXCR1, RTN4, SCARB1,
ING4, ECM1, LTB4R2, NR3C2, BIRC2, COL7A1, XRCC1, GSTA1, SAA1, DPYD, GRAMD4, RETN, XCL1, S100A11, MIR122, MYB, NDUFA13, TEKT2, DHFR, VWF, TNNT2, ING1, CRNN, CYP26B1, ABCA1,
FAM13A, MIR199A1, WNT4, TNK2, PROCR, TACSTD2, INSL3, MGMT, FLT3, TRRAP, CDH2, TNFSF10, KCNQ1, CNKSR3, HSPA2, BMP4, HMGA1, DSG1, MBD1, S100A9, RFXAP, ACTR2, FCN2, MUC5AC, GDF15,
DDR1, TYMS, MIR223, GGT1, EGFR, KIR2DS5, DAPK1, KDM5D, HRH4, IDH1, COMT, CDKN2C, PML, FSCN2, KISS1R, VAMP3, SOX9, FLNA, XAF1, SS18, GPRC5A, AURKB, CD274, EPS8, NUCB2,
GRK5, ADH1A, ERCC2, MAPK1, EPHA2, APLN, LYZ, SOX4, FADS2, VEGFA, LDHB, VTCN1, TK1, NFKBIA, FOXJ1, KDM6B, SREBF1, AHSG, CASP8, AMBP, FOXF1, TBC1D9, PDIA3, IRF1, USP11,
IL4R, COL1A1, MACROD1, MYCN, SRY, IFNLR1, ABCD4, NNMT, MIR206, PRDX5, CDKN2B, MMP13, CDX4, TMEM45A, TNFSF13, HLA-DRB2, RNASE3, NET1, YAP1, OGG1, APPL1, MIR196A1, DMP1, APOE, LRRK2,
KIF2C, IGF2R, SLC6A3, C2orf68, NUDT1, LPAR1, IL10RB, BBC3, CNP, MIR218-2, IL33R, EDNRB, BMP2K, FCGR2A, LPIN1, CD47, C3AR1, OPA1, CD24, XRCC5, ERBB2, LIN28B, KCNE1, HTRA3, TMSB10,
AMACR, CSF3, STK26, LEPR, RMRP, PON1, PSG5, MAGEA3, COPS5, BCAM, JAK2, ITCH, LGALS3BP, SEMA3E, MIR27A, TGFB2, CAV1, EIF2AK2, MIR20A, LINC-ROR, BTG2, CNDP1, TNFRSF13C, EPHA4, ECE1,
CD247, HLA-DQB1, SEC14L2, NPM1, APC, PKD1, FAAH, FGF21, SP3, ADAM9, TXNIP, SMYD2, MMP9, PTAFR, LTA4H, PGAM1, TNFRSF1A, UBD, SALL4, IFNL3, GAPDH, PRKCA, MIR335, MPG, FOS,
HSD17B12, SF3B1, STAG2, NEK2, GAS6, MIR199B, CNMD, SETDB1, PTP4A2, IL20, PLAUR, EIF4B, NTRK2, ZBTB16, MMP7, ERCC1, ALPL, AICDA, MAPK3, CCL17, IL13, IL18, APP, TIA1, PRKAG2,
RBM5, MIR92A1, ACSS2, HFE, ALDH3A1, SMYD3, CD28, IL1A, NUP62, ITGA5, XPC, BRF1, S100A8, UCHL1, SPRED1, CHI3L1, ADAM28, PLAT, BHMT, SOCS3, IKBKB, TNNI1, ST6GAL1, LPA, TLK1,
GHRL, SCRIB, GANAB, LOXL2, NOX1, PIN1, F7, ANG, PTPN11, CYP1A1, SOD2, FCN1, FSHR, BCL2, EMSY, MIR186, MAPT, RAD9A, APOA5, KAT7, TERF2, HSPD1, CDKN2A, IGFBP2, LILRB1,
NR2E1, ADAM8, GJB2, HERC5, CCL27, PXN, SRPX2, ITGAM, INSRR, DHRS7C, SLC4A1, E2F1, MCL1, RXRA, IL2RA, EIF4E, APOL1, AIF1, CD80, MAEA, MIRLET7I, CLEC5A, TUBGCP5, CD9, TNFRSF10D,
BGN, DRD2, CTTN, PEA15, ASCC3, AKT2, WWOX, BACH1, NPY, CACNA1A, SIX1, CXCR2, CRK, CCND3, DAP3, RNF212, MYOD1, NGB, PRDX6, BAG4, RUNX2, LAMA5, GPC3, TFRC, IGH,
IDUA, MMP19, IL12A, GRIN2B, ENHO, PTPRC, DPT, HDAC2, MME, SLC7A11, AGER, TSG101, FLT1, KRT19, IL34, CSF1R, CBLB, PLA2G7, ACP5, SCN1A, RAD51AP1, EFNA1, APOBEC3B, ATM, CCR1,
LPL, GNRH2, NT5E, IL7, GLI2, MIR297, KLRC1, LIPC, HPSE, SLC7A5, FKBP5, KCNH2, TNFSF8, IL12B, TRIM25, FEZ1, TMPO, SPI1, SCN5A, CDX2, PPARD, PLK1, ELAVL1, CARD10, FMNL2,
KHDRBS1, TNFAIP3, AKR1C3, NHERF1, HSD11B2, RTN4R, KRT17, ELN, JUN, BPIFA1, CD82, NCF1, PRUNE2, TRAF6, IL6, ADGRL3, GHSR, KDR, TSC1, MIR34A, AOC3, AKT1, THY1, MIR100, CD151,
ARL6IP5, LUM, HLA-G, NACC1, PPP3CA, CEBPD, SMAD2, TMEM258, WFS1, GCK, MYC, GPT, SYK, DEF6, TUBA1B, TNFRSF6B, MMP2, CYP2J2, AGRP, PGR, DIDO1, CCR2, PPARGC1A, TMSB4X, HLA-DRB1,
SH3PXD2A, CAT, ALK, CBR1, ADIPOQ, TYMP, C1QB, PCDH10, HGF, AMY1A, SERPINC1, EBAG9, PER1, MIR125A, ERBB3, VAV2, PRLR, REST, FST, RNF8, NFKB2, LEPQTL1, ADAM23, ADD1, GJB1,
SYP, CDX1, FKBP4, GDF9, NUP88, IFIT3, FSCN1, CTNNB1, PSEN2, GATA4, MUC6, NCOR2, MIR224, CKAP4, STUB1, PTGER2, WT1, OCLN, CASR, KCNJ5, WNT2, MIR383, HYAL1, NR2E3, IL21R,
TNFRSF10C, PRKAA1, IL23A, LMX1A, CTSS, STX1A, ST14, NBL1, WWTR1, HSPB2, S100A12, PYY, NR5A1, DCN, LAMB3, NTS, PSEN1, TLR3, ETS1, PAPPA, LILRB2, CCNB2, CD34, CFTR, MIR185,
FHIT, TP53BP1, VCAN, BMP2, ZNF175, MTDH, PLCE1, ACSBG1, DELEC1, PRSS8, LETMD1, EDN1, ZAP70, APOA2, DLG3, ADM, ELANE, ADGRE5, IGFBP3, CRISP3, RSF1, PRL, INHBA, CXCL5, KCNH1,
CD40, SELP, MIR370, CYP2B6, DRD3, S100A4, HMGB1, SELE, CHIT1, CCR6, CCNG2, ACVR1, FOXP1, HOXB5, EZH2, CEBPG, NR0B2, CCND1, CCL22, TRPV2, OGT, ROCK2, CDKN1C, BACE1, FASN,
MIR218-1, MEST, PAWR, GSTM1, BCL2L1, MIR146B, SRA1, GSN, MAOB, ENG, CEACAM5, UCP1, UCA1, ESR1, MFGE8, SUV39H1, PRR13, C1QBP, CKS1B, HIF1A, S100A10, FOXL1, MIG7, CXCR4, TP53,
TRIM44, TEK, ITGA2B, HLA-C, CSE1L, PBRM1, KCNE2, SP1, H2AX, RBX1, CD5, GLB1, LIMK1, SNCA, DESI2, COL17A1, KDM5B, SLC11A1, PLP1, ACTA2, LLGL2, MIR429, FOXM1, SNCG, RAB27B,
SATB1, CCP110, FXYD3, BIRC5, CHRNA4, EREG, GSK3B, ALDOA, IDO1, ITGA6, FGFR2, UHRF1, MIR191, ORC1, CXCR3, ID1, MCAM, MAD2L1, PPP2R2B, TARP, SLC6A4, F2RL2, DAB2, CRYAB, CDH1,
NOB1, FOLR1, VTN, CSPG4, F5, SIK2, HSPA1A, RARRES2, MMP12, FOXC2, FUS, CCL18, IDS, SFRP5, DAO, CORO1C, NFYC, CBX2, ALOX5, SOD1, SMAD4, PRKCI, CCN3, MTSS1, CAPN1,
YY1, PRDX2, CENPF, DSG2, GLUL, ANKK1, TGFA, IGF2BP3, HBG1, TLN1, CDK6, IKZF1, S100B, TFAP4, ARMS2, CD200, GFI1, LOX, TIGAR, POU5F1, CTSB, KDSR, MIR15B, PSMD11, TSPAN1,
MIF, CHEK1, LY96, PDIA6, DMPK, ULBP2, RORC, RAB25, FRAT1, SUMO2, TCL1A, DKK3, LRP5, INSR, PROX1, CCN2, MIR320A, XRCC6, NDRG2, IL7R, IRF5, CCS, ACKR1, BECN1, ISL2,
FUT3, ASNS, OLIG2, PARK7, KLK14, MIR182, MMP3, AMH, IL16, ERG, MIR200C, SLC6A12, CDC42, CYFIP1, ABCC6, ARID1A, IL20RA, GRK2, SLC7A7, IL17RA, ANGPT1, ALCAM, SUMO1, HULC, TGM2,
RELN, MIR16-1, ACKR2, CYP2C8, L1CAM, MIR221, EHF, DHCR24, BTG3, JUP, CYP3A4, ARRB2, KISS1, SKI, IQSEC1, GATA3, PHGDH, HSD11B1, MASP2, MIR574, PLIN2, HMGA2, SLC2A1, IRAK1, MIR205,
CTPS2, SERPING1, IL1B, GNRH1, CSF2, TAP1, FKBPL, FGF23, PAK4, SLC2A3, BMPR1B, HCRT, LTF, IL5, B4GALNT1, STMN1, SMN2, KCNN4, PTHLH, NLRP3, EEF1D, GNL3, JAZF1, PRDX4, HDGF,
IL4, CEACAM1, TUBB3, GSK3A, KCNS1, EPOR, SDHD, PTX3, MIR326, MAP2K1, DRD1, CETP, PCNA, PIK3CD, PLCB1, MUC5B, MIR145, GH1, ARX, INSIG2, GALNT3, FLG, MAGEA9, MIR17, RAP1B,
CRH, LMTK3, CASP3, ISCU, SLC25A14, ITGB1, EIF2S1, CAMSAP2, CAVIN1, IKBKG, NDUFS3, SPN, SFTPD, PAK2, SMAD1, ANXA2, MAP3K7, ARID3A, XIAP, CCL5, CTSL, CSTF2T, BTG1, ALOX15, CHMP4C,
KDM1A, SLIT2, KRT5, FCGR2B, CDK1, MLH1, TJP1, IRF7, ATF4, NCR3, GPX4, FCGRT, ATP6V0A1, ATXN7, ATG5, CD1D, ATF3, APOC2, ZNF423, LIMS1, CD44, IFNA1, RASSF1, TSLP, UCP2,
GPX1, IL10, TIMP3, ALDH1A1, ROR2, CXCL1, CELA3B, KL, CBS, HK2, AR, CYP19A1, NR6A1, FBXO5, TNFSF13B, GPHN, CTNND1, POSTN, ANGPTL4, PTP4A3, PJA2, TNFSF12, EIF4EBP1, CCR7, FER,
SLC2A9, PTTG1, KRT7, CDA, COL18A1, C4B, SYN1, BRDT, TNFRSF10A, NGF, CYP4F2, AHR, XPO1, MAPK14, EGLN2, SCD, PDCD5, SCGB1A1, RPS19, SRPX, BDKRB2, CYP17A1, TRPV1, VDR, TAS1R3,
IL33, CCN1, MPO, GRIK1, CYP11B2, CD8A, KIT, CADM1, IGFBP1, CFLAR, CYP2D6, MIR151A, PAX9, TSC2, PPM1D, C5AR1, TPX2, GIP, CYBB, CATSPER2, ASPH, MCM7, GDF1, IGHA1, MIR19A,
ADRM1, GP1BA, MUC16, LGR5, TOX3, RND3, SNAI2, TNFSF11, MVP, IL2, IGF1R, CITED1, MIR424, KLF17, SMAD3, TCF12, PITX1, EGLN1, IDH2, CYP2C9, ANGPTL3, HAVCR2, PDGFRA, ITGB3, IFITM1,
MIR449A, TERT, CFHR1, NME3, MIR210, CTBP1, GREM1, HAVCR1, IL6R, MIR1234, CHN1, BRAF, MIR23A, EPHB4, UNG, KRAS, CD86, LYVE1, DUSP4, HAS2, IGFBP7, GTF2I, AXL, SPATA2, RELB,
DEFB4A, BST2, SOCS6, NFKB1, TFAM, CLU, PNOC, UGT2B7, IFNAR2, MMP1, CRP, FAS, MIR214, IL1R2, MIR21, MCM3, SUMO3, HLA-B, HDAC3, IDE, MGAT5, GOT1, ETV1, NGFR, GJB6,
FGF2, RAB5A, SELENBP1, NPRL2, PRMT1, ADAMTS13, STX7, WFDC2, MIR139, HBA1, IL24, C1QC, PER2, MIR200A, FOXA2, ENO2, MET, BIRC7, NRP2, GAD2, NOTCH2, IREB2, HLA-E, PLAU, DPYSL2,
TNNT3, GUCY1A2, MIR133A1, PAK5, ADORA2A, CCN5, ACKR3, PCSK9, LAMA1, PDCD1, UNC119, MUC2, ERBB4, PAGR1, CALCA, CYP1B1, TPSAB1, IFT25, HSPB1, ANXA11, TIMM17A, BCL6, MAP3K5, AQP1, ILK,
CD59, HUS1, HJV, KEAP1, PTOV1, SLC16A4, DAP, FHOD1, MAP3K3, C1GALT1, HBB, EIF2AK1, ITLN1, BMI1, SLCO1B3, SNRPE, TCF7L2, XAGE1B, ERCC4, STC1, CDH3, TPD52, BAX, AIM2, HSP90AB1,
SQSTM1, CD99, HNF4A, ANGPTL2, CD38, TNS4, RHOA, CSNK2A1, SLC38A9, GAD1, KLK5, NEUROD1, KAT8, FXYD5, PUM1, MBL2, LAMC1, QPCT, ANXA1, TREM1, RAD51B, ABCG2, CERS2, MUTYH, AZGP1,
HOXB4, HDAC9, ITGB5, EZR, VIM, SAA2, ATP7B, CIAPIN1, PTEN, SCN10A, CRKL, APEX1, DES, CYP24A1, TLR2, FGFR1, SLC25A12, HLA-DQA1, CXCL12, HLA-DQA2, FABP3, CD19, CCL20, NFE2L2, FASLG,
RAD23B, PKP1, TRAF4, H19, GLIPR1, TAGAP, LGALS9, NOTCH3, ERCC5, HDAC1, CCN4, MAP4K4, POU5F1B, ARB2A, SMOX, MIR98, FLCN, JADE1, IFNG, NOD2, KIR2DL5B, MX1, GATA5, YBX1, TRPM7,
SP4, SPDEF, ARHGAP35, MSTN, THBS2, IRGM, TBP, MS4A1, MIR375, MUS81, FOXP3, BDNF, MIR124-1, PARVB, F2RL1, MEN1, MGP, IGF1, KIR2DL3, RGS4, ADGRG1, TNFRSF8, VKORC1, TFR2, ADA,
PEMT, AURKA, MAPK8, CD69, IRS2, C1QA, KIR3DL1, TRPM8, AREG, SLC25A27, PI3, GAB2, GPSM1, MIR22, PDPK1, WRAP53, STAR, NCR2, MSR1, ABCE1, JDP2, CDKN1A, ICAM1, THBS1, PKM,
HES1, RAF1, EPHA1, FOSL1, HTRA2, MAPK7, PNKD, RARB, ADIPOR1, TNFRSF10B, LCT, DEFB1, CFH, SPINK1, AVP, RB1, GGCT, WASF2, PLIN1, IFIH1, E2F5, LMO2, TAC1, EPAS1, GGT2P,
MTA1, MIR181B1, SELENOW, NDRG1, DEFB126, FUT4, CDC6, CLDN1, EFNB1, F10, CCL2, TFPI, FABP4, F2R, GPLD1, BMP6, CTCF, C4A, TH, HMOX1, CNOT12, SOST, ST3GAL4, ROBO1, KSR2,
CXCL13, CCNB1, SLC38A1, HSPA4, ZNF230, CRLS1, TIMP1, CLDN2, GRHL2, SV2A, PER3, EIF5A, CDK2AP1, NSD2, SPINT2, CXCL9, MIR124-3, FCGR3A, CHRNB2, GOLM1, CXCL10, IGF2BP2, DSP, MYH11, PIK3CA,
LHX4, TRIM29, ANPEP, IL15, HTR1A, DNMT3A, LGALS1, PGC, PDE8B, SEMA3F, SELENOP, NCOA3, LGALS3, COIL, LIF, EGF, PRKCQ, KITLG, TNFSF4, LGALS13, ALB, GSTM3, SLCO1B1, LHX6, ATF2,
PPIA, CYP4F11, SLC16A2, CAPN2, ITGAV, PSMA7, RIT1, CES2, NOD1, SLC3A2, GPX3, HPP1, PROM1, PHLPP1, FLOT2, SHH, PAX2, TOP1, PSCA, HLTF, ZEB1, B2M, SLC40A1, S100A7, SAFB,
MIR448, PSMD10, CYP3A5, HMMR, PSMB10, NUMA1, C3, CCR5, SERPINA12, AGK, AQP8, SMG1, ARHGEF2, JAG2, CDKN1B, CBR3-AS1, ITGA4, SHBG, ROCK1, TIAM1, CD163, TLR4, FLT3LG, CSF1, HOXB13,
VAV3, CIDEA, RCHY1, HSPA5, XPOT, CCK, SRC, SGCE, HPSE2, MIR650, GPI, HOXA7, RBP4, ELF1, MLANA, PGF, ALDH2, RACK1, CCDC88A, S100A13, ST3GAL1, SLC2A4, TMPRSS3, RAC1, BHLHE40,
MIR150, PPP1R13L, S100A2, IL12RB2, ABCB4, KPNA2, PRF1, MIR452, SLPI, CD36, NPPB, PEPD, MUC1, WNT5A, MAGEA2, TNFAIP8, PTN, NCAM1, FMR1, ISG15, SDC1, HNF1B, PTGDS, DSTN, POGLUT1,
CEBPB, HIPK2, HTR4, EPCAM, RAB27A, RET, TNFRSF11A, SOCS1, SPINK5, PFN1, PDCD6, PAX3, CHRM1, MMP14, DHH, ENAH, GLRX3, LTBP1, TIMP2, MSH2, TWIST1, PEBP1, MCM2, CHEK2, UMOD,
BCL2L11, WWC1, EPHA7, VIP, APOA1, P2RY12, ADAM33, BLM, TP73, SCNN1A, VHL, GRK3, GPSM2, RUNX1T1, YWHAE, CCL1, MAP1LC3B, MIR200B, MIR520G, SOX11, MIR152, MIR30E, DNM1L, SNIP1, SMARCC1,
BIN1, RIGI, SMPD1, NR3C1, NF2, MIR503, PROS1, BRS3, NANOG, CBFB, SCGB2A1, IL26, F2, ACHE, SFRP1, PPIL3, VEGFC, CD14, ATOH1, LEFTY1, TLR9, PHB1, FOXO3, PRKCD, RPH3A,
PAX7, PGD, ABL2, VEGFD, BRSK1, HBA2, HTR2C, LASP1, PDGFRB, PTK2B, UGT1A9, ABL1, MTOR, NPC1, CSNK2B, OLR1, SOX8
